peptidyl-tRNA hydrolase activity
Candida albicans SC5314, Gene Ontology annotations

Catalysis of the reaction: an N-acyl-L-alpha-aminoacyl-tRNA + H2O = an N-acyl-L-amino acid + a tRNA + H+.

Identifier: GO:0004045
Synonyms: aminoacyl-tRNA hydrolase reaction
Parent terms: is a carboxylic ester hydrolase activity; is a catalytic activity, acting on a tRNA
Aspect: molecular function
Evidence codes: IBA biological aspect of ancestor; IEA electronic annotation

Genes annotated directly (4):
- CAALFM_C105400CA (uncharacterized protein): enables, IBA
- CAALFM_C108820CA (aminoacyl-tRNA hydrolase): enables, IBA
- CAALFM_C201910WA (uncharacterized protein): enables, IEA; IBA
- CAALFM_CR01570WA (aminoacyl-tRNA hydrolase): enables, IBA
